Compound: Robinetin
Species: Homo sapiens
Database: DSigDB
Evidence: PubChem bioassay activity

Targets (1):
- POLK (DNA polymerase kappa): Potency 0.2378 uM
